Phenotype: nephrocyte diaphragm
Species: Drosophila melanogaster
Database: FlyBase phenotype annotations (phenotypic class, or the anatomical structure affected)

Genes whose perturbation gives this phenotype (5):
- Amnionless (amnionless): Amnionless<3> (larval stage) PMID:34738617; Amnionless<NSI-1> (larval stage) PMID:34738617
- Klf15 (Kruppel-like factor 15): Klf15<f06447> (larval stage) PMID:26301956
- Cubn (Cubilin): Cubn<B2> (larval stage) PMID:34738617
- dor (deep orange): dor<8> (larval stage) PMID:34738617
- Cubn2 (Cubilin 2): Cubn2<E3-1> (larval stage) PMID:34738617
